ARL10
Homo sapiens, Enrichr library BioPlex 2017

Set type: proteins that physically interact with the named protein or belong to its complex
Resource: http://bioplex.hms.harvard.edu/

Genes (23):
- HTR2C (5-hydroxytryptamine receptor 2C)
- TMEM63A (transmembrane protein 63A)
- CHRM4 (cholinergic receptor muscarinic 4)
- ARL4C (ARF like GTPase 4C)
- VTI1B (vesicle transport through interaction with t-SNAREs 1B)
- CENPA (centromere protein A)
- S1PR1 (sphingosine-1-phosphate receptor 1)
- LPAR1 (lysophosphatidic acid receptor 1)
- MICU1 (mitochondrial calcium uptake 1)
- CHRM3 (cholinergic receptor muscarinic 3)
- HEYL (hes related family bHLH transcription factor with YRPW motif like)
- CACNG4 (calcium voltage-gated channel auxiliary subunit gamma 4)
- PARD6B (par-6 family cell polarity regulator beta)
- PTGER3 (prostaglandin E receptor 3)
- IPPK (inositol-pentakisphosphate 2-kinase)
- CHST8 (carbohydrate sulfotransferase 8)
- P2RY12 (purinergic receptor P2Y12)
- HEY2 (hes related family bHLH transcription factor with YRPW motif 2)
- MAS1 (MAS1 proto-oncogene, G protein-coupled receptor)
- LAMP3 (lysosome associated membrane protein 3)
- NR2E1 (nuclear receptor subfamily 2 group E member 1)
- SLC39A5 (solute carrier family 39 member 5)
- P2RX1 (purinergic receptor P2X 1)
